Organism: Homo sapiens
Source: Enrichr library Reactome 2022
Set type: genes taking part in a curated pathway
Resource: https://reactome.org/download-data

Genes (61):
- AFDN (afadin, adherens junction formation factor)
- ANG (angiogenin)
- CADM1 (cell adhesion molecule 1)
- CADM2 (cell adhesion molecule 2)
- CADM3 (cell adhesion molecule 3)
- CDH10 (cadherin 10)
- CDH11 (cadherin 11)
- CDH12 (cadherin 12)
- CDH13 (cadherin 13)
- CDH15 (cadherin 15)
- CDH17 (cadherin 17)
- CDH18 (cadherin 18)
- CDH19 (cadherin 19)
- CDH2 (cadherin 2)
- CDH24 (cadherin 24)
- CDH4 (cadherin 4)
- CDH5 (cadherin 5)
- CDH6 (cadherin 6)
- CDH8 (cadherin 8)
- CDH9 (cadherin 9)
- CLDN1 (claudin 1)
- CLDN10 (claudin 10)
- CLDN11 (claudin 11)
- CLDN12 (claudin 12)
- CLDN14 (claudin 14)
- CLDN15 (claudin 15)
- CLDN16 (claudin 16)
- CLDN17 (claudin 17)
- CLDN18 (claudin 18)
- CLDN19 (claudin 19)
- CLDN2 (claudin 2)
- CLDN20 (claudin 20)
- CLDN22 (claudin 22)
- CLDN23 (claudin 23)
- CLDN3 (claudin 3)
- CLDN4 (claudin 4)
- CLDN5 (claudin 5)
- CLDN6 (claudin 6)
- CLDN7 (claudin 7)
- CLDN8 (claudin 8)
- CLDN9 (claudin 9)
- CRB3 (crumbs cell polarity complex component 3)
- CTNNA1 (catenin alpha 1)
- CTNNB1 (catenin beta 1)
- F11R (F11 receptor)
- FZR1 (fizzy and cell division cycle 20 related 1)
- JUP (junction plakoglobin)
- NECTIN1 (nectin cell adhesion molecule 1)
- NECTIN2 (nectin cell adhesion molecule 2)
- NECTIN3 (nectin cell adhesion molecule 3)
- NECTIN4 (nectin cell adhesion molecule 4)
- PALS1 (protein associated with LIN7 1, MAGUK p55 family member)
- PARD3 (par-3 family cell polarity regulator)
- PARD6A (par-6 family cell polarity regulator alpha)
- PARD6B (par-6 family cell polarity regulator beta)
- PARD6G (par-6 family cell polarity regulator gamma)
- PATJ (PATJ crumbs cell polarity complex component)
- PRKCI (protein kinase C iota)
- PVR (PVR cell adhesion molecule)
- SDK1 (sidekick cell adhesion molecule 1)
- SDK2 (sidekick cell adhesion molecule 2)

Gene set: Cell-cell Junction Organization R-HSA-421270
